Organism: Homo sapiens
Source: ChEA3 tissue library, prostate
Content: genes co-expressed with the factor in samples of this tissue

Co-expressed genes (300):
ITGB7, HS3ST6, SAXO4, BATF2, GPR12, SMIM5, INSYN1, BATF, NPAS4, TBC1D27P, IL34, AMN, RPL29P25, ART5, TNNT2, GGT6, SLC25A47P1, NECTIN4, HSD11B1, RIPK3, ANKK1, CHMP4BP1, DUOXA2, PLEKHA7, C15orf62,
PLBD1, TPSP2, CYP2AB1P, TNNT3, PRSS22, PLEKHG6, ZNF75BP, CHRDL2, CEP170P1, AC091493.1, GPX2, MAP3K8, TBPL2, SHF, SALL4P7, RNF39, TGM5, ARRDC2, TASL, ERLN, DNAJC19P3, RP11-244E17.1, DTX4, CAPN14, PLAAT2,
AC015688.3, FOXI2, CDCA4P2, RP13-39P12.2, MILR1, FOXN1, PPP1R36, TMPRSS4, PLIN1, KCND1, PRSS55, NRG2, FLT3LG, RHOV, BTBD16, ZNF99, AOC4P, LCN1P1, AC011513.3, NOX4, ZNF750, GLT1D1, KRT13, HCG4P8, GTF2IRD1,
CCDC62, ELF3, FA2H, ALDH1L1, LRRC27, CEACAM7, CHRNB4, DAND5, APOBEC3A, PGLYRP3, TRIM31, AQP4, SPIRE2, DUOX2, HCG4P11, EXOC3L4, CD5, B3GNT8, MUC20P1, CYP2B7P, RASL10B, KRT16P3, PIK3C2B, PTPN5, RP11-20I23.3,
TNNI2, SMTNL1, C11orf21, AL590762.11, PIWIL4, SPRR2G, SKIDA1, CNTN2, RPS6P20, ABC13-47656900H15.1, SPI1, ADM, SLN, EPS8L1, CCDC198, KNDC1, IL6STP1, NBPF2P, CLDN4, MGAT3, AURKC, RP1-102E24.1, RP11-1094M14.7, KRT18P62, LRRC56,
PADI1, NDUFA3P2, KRT17P1, SLC51B, SLC39A12, LGALS12, PLAAT5, KRT4, PNLIPP1, MARCKSL1P1, SDCBP2, FUT6, PHB1P9, RPL21P12, GRHL3, DUXA, RAPGEFL1, SALL3, HINT3, CTD-2026G22.1, CD300LF, NEK8, EIF1AXP2, LGALS2, FERMT3,
SKAP1, OR10V3P, RBM17P4, RP11-385M4.3, CYP2D7, SECTM1, CH507-42P11.1, ZNF736P8Y, KRT18P64, AMBRA1, CH17-431G21.1, MTND6P2, RP11-288C17.1, CH17-125A10.1, HK2P1, AC097533.1, KRT17P2, B4GALNT3, AC006449.1, AC006449.2, DHRS12, RDH13, SNCG, RHOQP2, UCP3,
RP11-1099M24.7, RSL24D1P1, RPL7AP14, CCDC60, PTPRH, RP11-167N4.4, PNRC2P1, EPHX3, AC234582.2, SYS1-DBNDD2, RP11-302B13.5, CD7, RP11-317F20.2, RASSF5, RP11-1217F2.9, U2AF1L4, TUBBP2, MYH14, PRLHR, LPCAT4, RP5-875O13.7, PCP4L1, SSX13P, NCCRP1, CIDEA,
IL13, RP3-369A17.6, APOBEC3D, FTH1P21, CTF1, PSD, VILL, ALOX12, QPCTL, RP11-266I3.1, CELP, CASP1P2, RP11-397P13.7, CLCA4, RP11-351O1.3, RPL37P2, RP5-874C20.8, RP11-484D2.3, SPDYE22P, CCDC69, CTB-1144G6.5, BANF1P3, FSD2, DUOX1, MTCO2P12,
RLIMP1, SNX31, KRT83, RP11-494K3.2, PPP1R14A, RAB3IL1, MTND4LP30, RP11-255B23.1, TGM7, RP11-574K11.27, KRT16P1, PRELID1P3, MAP1LC3C, PAICSP4, RHCG, GCOM1, RP11-399K21.5, DDX10P1, TBX4, C3AR1, FABP4, HAND1, KRT19P1, RETN, OR52M1,
ARPC4-TTLL3, LRRC18, MNT, ZNF846, DNM1P46, U91328.2, BIRC7, TMEM132C, TULP2, ZMYND15, RP4-640E24.1, FTLP3, RP11-578F21.6, TPMTP1, EIF4A1P11, SH3GL1P3, RHOXF1, CCDC178, RP11-420K10.1, HAS1, TSKS, CLDN19, RP11-473P24.2, EBF3, CTD-2587H24.4,
HLA-G, AC002985.3, KRT78, SLC25A52, DEFB124, RP11-208P4.1, MUC21, CES5A, AC115617.2, NPM1P14, RP11-339B9.1, RP11-34E5.4, GARIN4, SERBP1P1, ATP6V1G1P4, RHBDL3, SEL1L2, AKR1B1P1, TSHB, SLC5A7, AC007347.1, ATP13A4, SDCBPP1, SLC5A10, NUTF2P5

Transcription factor: TBX6 (T-box transcription factor 6)
